Organism: Homo sapiens
Source: Enrichr library Rummagene signatures
Set type: gene sets mined from supplementary tables of open-access papers
Resource: https://rummagene.com/

Labelled up (101):
- ABCC5 (ATP binding cassette subfamily C member 5)
- ACTL6A (actin like 6A)
- ADAM12 (ADAM metallopeptidase domain 12)
- ADAM23 (ADAM metallopeptidase domain 23)
- ATAD2 (ATPase family AAA domain containing 2)
- AURKA (aurora kinase A)
- BCL11A (BCL11 transcription factor A)
- BLM (BLM RecQ like helicase)
- BMP7 (bone morphogenetic protein 7)
- BRCA1 (BRCA1 DNA repair associated)
- BUB1 (BUB1 mitotic checkpoint serine/threonine kinase)
- CASK (calcium/calmodulin dependent serine protein kinase)
- CBX3 (chromobox 3)
- CCNA2 (cyclin A2)
- CCNB1 (cyclin B1)
- CCNB2 (cyclin B2)
- CCT2 (chaperonin containing TCP1 subunit 2)
- CDC20 (cell division cycle 20)
- CDC6 (cell division cycle 6)
- CDCA7 (cell division cycle associated 7)
- CENPE (centromere protein E)
- CENPF (centromere protein F)
- CHAF1A (chromatin assembly factor 1 subunit A)
- CHAF1B (chromatin assembly factor 1 subunit B)
- CHEK1 (checkpoint kinase 1)
- CHEK2 (checkpoint kinase 2)
- CKAP2 (cytoskeleton associated protein 2)
- CKS2 (CDC28 protein kinase regulatory subunit 2)
- CRABP2 (cellular retinoic acid binding protein 2)
- CSE1L (chromosome segregation 1 like)
- CTHRC1 (collagen triple helix repeat containing 1)
- DLG5 (discs large MAGUK scaffold protein 5)
- DNM1L (dynamin 1L)
- DSC3 (desmocollin 3)
- DSP (desmoplakin)
- DTL (denticleless E3 ubiquitin protein ligase adapter)
- DUS4L (dihydrouridine synthase 4 like)
- EZH2 (enhancer of zeste 2 polycomb repressive complex 2 subunit)
- FKBP4 (FKBP prolyl isomerase 4)
- FOXM1 (forkhead box M1)
- GART (phosphoribosylglycinamide formyltransferase, phosphoribosylglycinamide synthetase, phosphoribosylaminoimidazole synthetase)
- GGH (gamma-glutamyl hydrolase)
- GMPS (guanosine monophosphate synthase)
- H2AZ1 (H2A.Z variant histone 1)
- H2BC5 (H2B clustered histone 5)
- HELLS (helicase, lymphoid specific)
- HMGB2 (high mobility group box 2)
- HMMR (hyaluronan mediated motility receptor)
- HPRT1 (hypoxanthine phosphoribosyltransferase 1)
- IGFBP3 (insulin like growth factor binding protein 3)
- KIF11 (kinesin family member 11)
- KIF23 (kinesin family member 23)
- KRT16 (keratin 16)
- LYPD3 (LY6/PLAUR domain containing 3)
- MCM3 (minichromosome maintenance complex component 3)
- MCM4 (minichromosome maintenance complex component 4)
- MCM6 (minichromosome maintenance complex component 6)
- MKI67 (marker of proliferation Ki-67)
- MMP12 (matrix metallopeptidase 12)
- MRPL13 (mitochondrial ribosomal protein L13)
- MSH2 (mutS homolog 2)
- MTHFD2 (methylenetetrahydrofolate dehydrogenase (NADP+ dependent) 2, methenyltetrahydrofolate cyclohydrolase)
- MTX2 (metaxin 2)
- MYBL2 (MYB proto-oncogene like 2)
- NCAPG2 (non-SMC condensin II complex subunit G2)
- NRCAM (neuronal cell adhesion molecule)
- NTS (neurotensin)
- NUP155 (nucleoporin 155)
- PAK1 (p21 (RAC1) activated kinase 1)
- PCLAF (PCNA clamp associated factor)
- PCNA (proliferating cell nuclear antigen)
- PMAIP1 (phorbol-12-myristate-13-acetate-induced protein 1)
- POLB (DNA polymerase beta)
- PRDX4 (peroxiredoxin 4)
- PRKDC (protein kinase, DNA-activated, catalytic subunit)
- PSMD14 (proteasome 26S subunit, non-ATPase 14)
- PTHLH (parathyroid hormone like hormone)
- RAD51 (RAD51 recombinase)
- RAE1 (ribonucleic acid export 1)
- RFC4 (replication factor C subunit 4)
- RFC5 (replication factor C subunit 5)
- RNASEH2A (ribonuclease H2 subunit A)
- RRM2 (ribonucleotide reductase regulatory subunit M2)
- SHMT2 (serine hydroxymethyltransferase 2)
- SLC2A1 (solute carrier family 2 member 1)
- SLC39A6 (solute carrier family 39 member 6)
- SPP1 (secreted phosphoprotein 1)
- SRPK1 (SRSF protein kinase 1)
- STMN1 (stathmin 1)
- SULF1 (sulfatase 1)
- TFDP1 (transcription factor Dp-1)
- TFDP3 (transcription factor Dp family member 3)
- TMEM106C (transmembrane protein 106C)
- TOPBP1 (DNA topoisomerase II binding protein 1)
- TPX2 (TPX2 microtubule nucleation factor)
- UBE2C (ubiquitin conjugating enzyme E2 C)
- UCHL1 (ubiquitin C-terminal hydrolase L1)
- VSNL1 (visinin like 1)
- WDHD1 (WD repeat and HMG-box DNA binding protein 1)
- YEATS2 (YEATS domain containing 2)
- ZWINT (ZW10 interacting kinetochore protein)

Gene set: PMC9197544-DataSheet1.docx-1-Table S2 The List Of DE-miRNAs And DE-mRNAs Up-Regulated Or Down-Regulated In LUSC 1
Study: PMC9197544
